glycolipid catabolic process (GO:0019377)
Homo sapiens, miEAA, GO Annotations indirect mature

microRNAs (7):
- hsa-miR-30a-5p
- hsa-miR-30b-5p
- hsa-miR-30d-5p
- hsa-miR-30e-5p
- hsa-miR-193b-3p
- hsa-miR-331-3p
- hsa-miR-30c-5p
